multiple mitochondrial dysfunctions syndrome 7
Xenopus tropicalis, Alliance of Genome Resources disease annotations

A multiple mitochondrial dysfunctions syndrome characterized by a clinical spectrum ranging from neonatal fatal glycine encephalopathy to an attenuated phenotype of developmental delay, behavioral problems, limited epilepsy, and variable movement problems that has material basis in homozygous or compound heterozygous mutation in the GCSH gene on chromosome 16q23.

Identifier: DOID:0070733
Synonyms: GCSH-related condition; MMDS7
Parent terms: is a autosomal recessive disease; is a multiple mitochondrial dysfunctions syndrome
Evidence codes: IEA electronic annotation

Associated genes (1):
- gcsh (glycine cleavage system protein H (aminomethyl carrier)): implicated via orthology, IEA based on GCSH (Hsa)
